Set: ncRNA processing (GO:0034470)
Species: Caenorhabditis elegans
Database: WormEnrichr library GO Biological Process AutoRIF
Set type: genes linked to the term through PubMed papers that mention both

Genes (81):
ncbp-2, grh-1, tpst-2, pash-1, let-711, cps-6, mes-6, her-1, mrpl-36, mep-1, tpst-1, mog-4, puf-8, mex-3, pfs-2, alg-1, ncbp-1, tra-2, pal-1, pup-2, dcr-1, ain-1, mog-5, ftn-2, alfa-1,
ftn-1, sox-2, imb-1, mog-1, puf-7, col-92, drsh-1, rbm-28, lin-28, sydn-1, daf-2, hbl-1, ced-3, chn-1, teg-1, gld-1, hip-1, F15E6.3, disl-2, mogs-1, lin-41, vig-1, rde-4, gld-4, npp-3,
glh-1, cut-1, lin-14, nasp-1, rol-6, rde-1, npp-13, patr-1, rrf-3, daf-12, ergo-1, rnst-2, drh-3, fem-3, daf-16, sfa-1, parn-1, drh-1, cep-1, sdn-1, puf-5, ain-2, rop-1, eri-7, smo-1,
cnx-1, kgb-1, crt-1, lin-42, aco-1, cgh-1
